Organism: Homo sapiens
Source: GenCC gene-disease validity submissions

Genes (1):
- MSX2 (msh homeobox 2): moderate (autosomal dominant, Ambry Genetics); strong (autosomal dominant, Labcorp Genetics (formerly Invitae)) PMID:10742103 PMID:10742104

Disease: parietal foramina 1
Identifier: MONDO:0008197
